Regulator: Hoxb9 (homeobox B9)
Species: Mus musculus
Database: RegNetwork

Targets (4):
- Btg2 (BTG anti-proliferation factor 2)
- Kdm2b (lysine (K)-specific demethylase 2B)
- Nphp4 (nephronophthisis 4 (juvenile) homolog (human))
- Shh (sonic hedgehog signaling molecule)
